positive regulation of hematopoietic stem cell proliferation
Bos taurus, Gene Ontology annotations

Any process that activates or increases the frequency, rate or extent of hematopoietic stem cell proliferation.

Identifier: GO:1902035
Synonyms: positive regulation of hemopoietic stem cell proliferation; up regulation of hematopoietic stem cell proliferation; up regulation of hemopoietic stem cell proliferation; up-regulation of hematopoietic stem cell proliferation; up-regulation of hemopoietic stem cell proliferation; upregulation of hematopoietic stem cell proliferation
Parent terms: is a regulation of hematopoietic stem cell proliferation; is a positive regulation of stem cell proliferation
Regulates: positively regulates hematopoietic stem cell proliferation
Aspect: biological process
Evidence codes: IBA biological aspect of ancestor; IEA electronic annotation

Genes annotated directly (2):
- KAT7 (lysine acetyltransferase 7): involved in, IEA
- THPO (thrombopoietin): involved in, IBA
